Acute myeloid leukemia, minimal differentiation
Homo sapiens, Enrichr library DisGeNET

Set type: genes associated with a disease
Resource: https://www.disgenet.org

Genes (23):
- KMT2A (lysine methyltransferase 2A)
- DNMT3A (DNA methyltransferase 3 alpha)
- SIRPA (signal regulatory protein alpha)
- FANCB (FA complementation group B)
- ZMYND11 (zinc finger MYND-type containing 11)
- MME (membrane metalloendopeptidase)
- FLT3 (fms related receptor tyrosine kinase 3)
- BCL11A (BCL11 transcription factor A)
- FAS (Fas cell surface death receptor)
- KLRK1 (killer cell lectin like receptor K1)
- NCR2 (natural cytotoxicity triggering receptor 2)
- ABCB1 (ATP binding cassette subfamily B member 1)
- RET (ret proto-oncogene)
- NCR3 (natural cytotoxicity triggering receptor 3)
- CD34 (CD34 molecule)
- NCR1 (natural cytotoxicity triggering receptor 1)
- ELL (elongation factor for RNA polymerase II)
- RUNX1 (RUNX family transcription factor 1)
- ETV6 (ETS variant transcription factor 6)
- EZH2 (enhancer of zeste 2 polycomb repressive complex 2 subunit)
- MPO (myeloperoxidase)
- CD19 (CD19 molecule)
- KLRC4-KLRK1 (KLRC4-KLRK1 readthrough)
